Organism: Arabidopsis thaliana
Source: Gene Ontology annotations
Aspect: biological process
Evidence codes: IDA direct assay

Genes annotated directly (1):
- UGE1 (UDP-D-glucose/UDP-D-galactose 4-epimerase 1): acts upstream of or within, IDA PMID:8615692

GO term: galactose biosynthetic process
The chemical reactions and pathways resulting in the formation of galactose, the aldohexose galacto-hexose.
Identifier: GO:0046369
Synonyms: galactose anabolism; galactose biosynthesis; galactose formation; galactose synthesis
Parent terms: is a galactose metabolic process; is a hexose biosynthetic process
